Organism: Homo sapiens
Source: miEAA, NPInter mature

microRNAs (15):
- hsa-miR-5195-3p
- hsa-miR-214-5p
- hsa-miR-216a-3p
- hsa-miR-491-3p
- hsa-miR-106b-3p
- hsa-miR-103a-2-5p
- hsa-miR-20b-3p
- hsa-miR-145-3p
- hsa-miR-526b-3p
- hsa-miR-106a-3p
- hsa-miR-199a-5p
- hsa-miR-107
- hsa-miR-519d-3p
- hsa-miR-199b-5p
- hsa-miR-93-3p

microRNA set: DIS3L
